azoospermia
Homo sapiens, Harmonizome dataset GeneRIF Biological Term Annotations

A condition of suboptimal concentration of SPERMATOZOA in the ejaculated SEMEN to ensure successful FERTILIZATION of an OVUM. In humans, oligospermia is defined as a sperm count below 20 million per milliliter semen. (Experimental Factor Ontology, EFO_0000279)

Set type: biological term
Association: gene-biological term associations from literature-supported statements describing functions of genes
Measurement: association by literature curation

Genes (86):
AMH, AR, ART3, AZF1, BCL2, BOLL, BPY2, BRCA2, BRDT, CFTR, CHD2, CLU, CRISP1, CYP26B1, DAZ1, DAZL, DDR1, DDX25, DNMT3L, ERCC1, ERCC2, ETV5, FAS, FASLG, FKBP6,
FSHB, GNA12, GNAO1, GSTM1, GSTP1, GSTT1, H2BW1, HEXA, HLA-DQB1, HLA-DRB1, HMOX1, HNRNPL, HORMAD1, HORMAD2, INHBA, KITLG, KLHL10, MIR141, MIR429, MIR7-1, MLH3, MSH5, MTHFR, NANOS1, NCOA1,
NCOA4, NEWENTRY, NOS3, NOSTRIN, NR0B1, NR1H2, NR1H3, NR5A1, PACRG, PARP2, PEPD, PGAM4, PIP, PRDM9, PRM2, PYGO2, RBMY1A1, SEPTIN12, SIRPA, SIRPG, SOHLH1, SOX5, SPAG11B, SRY, SYCP3,
TEX101, TGFB1I1, TGIF2LX, TGIF2LY, TUBA4A, UBR2, USP26, WIPF3, XPC, XRCC1, ZNF230
